Organism: Aspergillus nidulans FGSC A4
Source: Gene Ontology annotations
Aspect: molecular function
Evidence codes: IBA biological aspect of ancestor; IEA electronic annotation

Genes annotated directly (2):
- ANIA_01319 (uncharacterized protein): enables, IEA
- ANIA_01468 (putative pre-mRNA splicing factor): enables, IBA

GO term: U4 snRNA binding
Binding to a U4 small nuclear RNA (U4 snRNA).
Identifier: GO:0030621
Parent terms: is a snRNA binding
